Organism: Schizosaccharomyces pombe
Source: PomBase single-locus phenotype annotations

Genes whose perturbation gives this phenotype (29):
- arb1 (argonaute inhibitor protein 1): arb1delta (deletion, transcript expression level) PMID:20178743
- rdp1 (RNA-directed RNA polymerase (RDRC) Rdp1): rdp1delta (deletion, transcript expression level) PMID:16797182
- cid16 (poly(A) polymerase Cid16): cid16delta (deletion, Other) PMID:28541282
- chp1 (heterochromatin (HP1) family chromodomain protein Chp1): chp1delta (deletion, transcript expression level) PMID:20178743; chp1-E23V,V24M (amino_acid_mutation, Not assayed or wild type, transcript expression level) PMID:19362535
- swi6 (heterochromatin (HP1) family chromodomain protein Swi6): swi6delta (deletion, transcript expression level) PMID:20178743; swi6delta (deletion, transcript expression level) PMID:26438724
- ago1 (argonaute): ago1-F276A (amino_acid_mutation, Not assayed or wild type, transcript expression level) PMID:17310250; ago1-D580A (amino_acid_mutation, Not assayed or wild type, transcript expression level) PMID:17310250; ago1delta (deletion, transcript expression level) PMID:16797182
- sgf73 (SAGA complex deubiquitinating submodule subunit Sgf73): sgf73delta (deletion, transcript expression level) PMID:26443059
- cid14 (TRAMP complex poly(A) polymerase subunit Cid14): cid14delta (deletion, Other) PMID:28541282; cid14delta (deletion, Substance quantification) PMID:17512405; cid14-DADA (amino_acid_mutation, Not assayed or wild type, Substance quantification) PMID:17512405
- cid12 (poly(A) polymerase Cid12): cid12delta (deletion, transcript expression level) PMID:20178743
- cdc28 (ATP-dependent RNA helicase Cdc28): prp8-1 (unknown, Not assayed or wild type, reporter gene assay) PMID:18948543
- arb2 (argonaute binding protein 2): arb2delta (deletion, transcript expression level) PMID:20178743
- sde2 (splicing regulator Sde2): sde2delta (deletion, transcript expression level) PMID:25274039
- mms19 (TFIIH regulator Mms19): mms19delta (deletion, transcript expression level) PMID:21725325
- dcr1 (dicer): dcr1delta (deletion, Other) PMID:28541282; dcr1delta (deletion, transcript expression level) PMID:16797182
- pir2 (C2H2-type zinc finger domain-containing protein): pir2-1 (amino_acid_mutation, Not assayed or wild type, gel electrophoresis) PMID:42420319
- set3 (putative histone H3 lysine methyltransferase Set3): set3delta (deletion, gel electrophoresis) PMID:27538348
- epe1 (Jmjc domain-containing protein Epe1): epe1delta (deletion, cell growth assay) PMID:17948055
- mlo3 (RNA-binding protein Mlo3): mlo3-KA (amino_acid_mutation, Not assayed or wild type, transcript expression level) PMID:21436456; mlo3delta (deletion, Co-immunoprecipitation experiment) PMID:21436456
- rpb2 (DNA-directed RNA polymerase II subunit Rpb2): rpb2-m203 (amino_acid_mutation, Not assayed or wild type, transcript expression level) PMID:41316862
- smd3 (Sm snRNP core protein Smd3): smd3delta (deletion, transcript expression level) PMID:25274039
- tgs1 (RNA methyltransferase Tgs1): tgs1-G154D (amino_acid_mutation, Not assayed or wild type, transcript expression level) PMID:42420319; tgs1delta (deletion, transcript expression level) PMID:42420319
- prp10 (U2 snRNP-associated protein SF3B1): prp10-1 (amino_acid_mutation, Not assayed or wild type, reporter gene assay) PMID:18948543
- pac1 (double-strand-specific ribonuclease Pac1): pac1-A342T (amino_acid_mutation, Not assayed or wild type, gel electrophoresis) PMID:42420319
- clr4 (histone lysine H3-K9 methyltransferase (Suv39) Clr4): clr4delta (deletion, transcript expression level) PMID:20178743
- prp5 (Prp19 complex WD repeat protein Prp5): prp5-1 (unknown, Not assayed or wild type, reporter gene assay) PMID:18948543
- saf5 (protein saf5): saf5delta (deletion, transcript expression level) PMID:25274039
- mug174 (coilin Mug174): mug174delta (deletion, gel electrophoresis) PMID:42420319
- prp12 (U2 snRNP-associated protein): prp12-1 (nucleotide_mutation, Not assayed or wild type, reporter gene assay) PMID:18948543
- saf1 (splicing-associated factor Saf1): saf1delta (deletion, transcript expression level) PMID:25274039

Further genes annotated to more specific terms (9):
cdc20, dri1, dsh1, ers1, hsp90, mas5, prp16, stc1, tas3

Phenotype: decreased centromeric outer repeat transcript-derived siRNA level
A cell phenotype observed in the vegetative growth phase of the life cycle in which small interfering RNA transcripts derived from the centromere outer repeat region are present at lower levels than normal.
Identifier: FYPO:0004201
Synonyms: decreased accumulation of centromeric outer repeat transcript-derived siRNA; decreased centromere outer repeat transcript-derived siRNA level; decreased centromeric outer repeat transcript-derived siRNA level during vegetative growth; decreased level of centromeric outer repeat transcript-derived siRNA; decreased level of siRNAs homologous to outer repeats; reduced centromeric outer repeat transcript-derived siRNA level
Parent terms: is a decreased centromeric outer repeat transcript level; is a decreased siRNA level
Child terms with annotated genes: centromeric outer repeat transcript-derived siRNA absent (15)
